Organism: Xenopus laevis
Source: Gene Ontology annotations
Aspect: biological process
Evidence codes: IEA electronic annotation; ISS sequence or structural similarity

Genes annotated directly (2):
- eif2s1.S (eukaryotic translation initiation factor 2 subunit alpha S homeolog): acts upstream of or within, ISS; IEA
- eif2s1.L (eukaryotic translation initiation factor 2 subunit alpha L homeolog): acts upstream of or within, IEA

Genes annotated directly: acts upstream of or within, ISS (4):
- pik3r1.S (phosphoinositide-3-kinase regulatory subunit 1 S homeolog)
- creb3l2.L (cAMP responsive element binding protein 3-like 2 L homeolog)
- uba5.S (ubiquitin like modifier activating enzyme 5 S homeolog)
- ufm1.L (ubiquitin-fold modifier 1 L homeolog)

Further genes annotated to more specific terms (34):
- aup1.S (AUP1, lipid droplet regulating VLDL assembly factor S homeolog)
- bag6.L (BAG cochaperone 6 L homeolog)
- bag6.S (BAG cochaperone 6 S homeolog)
- dnajc10.L (DnaJ heat shock protein family (Hsp40) member C10 L homeolog)
- dnajc10.S (DnaJ heat shock protein family (Hsp40) member C10 S homeolog)
- edem1.L (ER degradation enhancing alpha-mannosidase like protein 1 L homeolog)
- erlec1.L
- erlec1.S
- ern1.L
- ern1.S
- ern2.L
- ern2.S
- man1b1.L (mannosidase, alpha, class 1B, member 1 L homeolog)
- os9.L
- os9.S
- sel1l.L (SEL1L adaptor subunit of SYVN1 ubiquitin ligase L homeolog)
- syvn1.L (synoviolin 1 L homeolog)
- syvn1.S (synoviolin 1 S homeolog)
- tmub1.S (transmembrane and ubiquitin-like domain containing 1 S homeolog)
- tmub2.L (transmembrane and ubiquitin-like domain containing 2 L homeolog)
- ube2g2.L (ubiquitin conjugating enzyme E2 G2 L homeolog)
- ube2j1.L (ubiquitin conjugating enzyme E2 J1 L homeolog)
- ube2j1.S (ubiquitin conjugating enzyme E2 J1 S homeolog)
- ube4a.L (ubiquitination factor E4A L homeolog)
- ube4a.S (ubiquitination factor E4A S homeolog)
- ube4b.L (ubiquitination factor E4B L homeolog)
- ubxn8.L (UBX domain protein 8 L homeolog)
- ufd1.L (ubiquitin recognition factor in ER associated degradation 1 L homeolog)
- ufd1.S (ubiquitin recognition factor in ER associated degradation 1 S homeolog)
- vapb.S (VAMP (vesicle-associated membrane protein)-associated protein B and C S homeolog)
- vcp.S (valosin containing protein S homeolog)
- wfs1.L (Wolfram syndrome 1 (wolframin) L homeolog)
- xbp1.L (X-box binding protein 1 L homeolog)
- yod1.L (YOD1 deubiquitinase L homeolog)

GO term: response to endoplasmic reticulum stress
Any process that results in a change in state or activity of a cell (in terms of movement, secretion, enzyme production, gene expression, etc.) as a result of a stress acting at the endoplasmic reticulum. ER stress usually results from the accumulation of unfolded or misfolded proteins in the ER lumen.
Identifier: GO:0034976
Synonyms: cellular response to endoplasmic reticulum stress; ER stress response; response to ER stress
Parent terms: is a cellular response to stress
Child terms with annotated genes: endoplasmic reticulum unfolded protein response (12); ERAD pathway (28); endoplasmic reticulum stress-induced pre-emptive quality control (3); intrinsic apoptotic signaling pathway in response to endoplasmic reticulum stress (2)
